Phenotype: broad limb buds
Species: Mus musculus
Database: Mouse Genome Informatics, Mammalian Phenotype annotations of single-gene genotypes
Description: increased anterior-posterior width of the mesenchymal outgrowth on the lateral trunk of the embryo that develops into the limbs
Identifier: MP:0004574
Synonyms: wide limb buds
Parent terms: is a abnormal limb bud morphology

Genes whose perturbation gives this phenotype (8):
- Fgfr1 (fibroblast growth factor receptor 1): Fgfr1<tm5Jrt>/Fgfr1<tm5Jrt> PMID:9694798; Fgfr1<tm6Jrt>/Fgfr1<tm6Jrt> PMID:9694798
- Dbf (doublefoot): Dbf/Dbf PMID:9062079; Dbf/Dbf<+> PMID:9062079
- Ift88 (intraflagellar transport 88): Ift88<tm1Rpw>/Ift88<tm1Rpw> PMID:10804177
- Rpgrip1l (Rpgrip1-like): Rpgrip1l<tm1Urt>/Rpgrip1l<tm1Urt> PMID:17553904
- Smo (smoothened, frizzled class receptor): Smo<bnb>/Smo<bnb> PMID:9636176
- Tmem107 (transmembrane protein 107): Tmem107<schlei>/Tmem107<schlei> PMID:22698544
- Bmp7 (bone morphogenetic protein 7): Bmp7<tm1Kry>/Bmp7<tm1Kry> PMID:8792608
- Intu (inturned planar cell polarity protein): Intu<tm1.2Aliu>/Intu<tm1.2Aliu> PMID:20067783
